agenesis of the corpus callosum with peripheral neuropathy
Drosophila melanogaster, Alliance of Genome Resources disease annotations

A neurodegenerative disease characterized by autosomal recessive inheritance with early onset of severe sensory-motor polyneuropathy, variable degree of agenesis of the corpus callosum, amyotrophy, hypotonia, and cognitive impairment that has material basis in homozygous or compound heterozygous mutation in the SLC12A6 gene on chromosome 15q14.

Identifier: DOID:0090003
Synonyms: ACCPN; agenesis of corpus callosum with neuronopathy; agenesis of corpus callosum with peripheral neuropathy; Agenesis of Corpus Callosum with Polyneuropathy; Andermann syndrome; Charlevoix disease
Parent terms: is a autosomal recessive disease; is a neurodegenerative disease; is a neuropathy; is a Agenesis of Corpus Callosum
Evidence codes: IEA electronic annotation

Associated genes (1):
- kcc (kazachoc): implicated via orthology, IEA based on SLC12A6 (Hsa), Slc12a6 (Mmu)
